Gene set: adherens junction maintenance (GO:0034334)
Species: Danio rerio
Database: FishEnrichr library GO Biological Process GeneRIF Predicted zscore
Set type: genes predicted for the term from their co-expression with genes already linked to it

Genes (82):
- actn2b (actinin, alpha 2b)
- adgra2 (adhesion G protein-coupled receptor A2)
- ajuba (ajuba LIM protein)
- akt2 (AKT serine/threonine kinase 2)
- amotl2a (angiomotin like 2a)
- bmp10 (bone morphogenetic protein 10)
- cad (carbamoyl-phosphate synthetase 2, aspartate transcarbamylase, and dihydroorotase)
- cav1 (caveolin 1)
- cemip2 (cell migration inducing hyaluronidase 2)
- col18a1a (collagen type XVIII alpha 1 chain a)
- dtnba (dystrobrevin, beta a)
- dusp6 (dual specificity phosphatase 6)
- egfl7 (EGF like domain multiple 7)
- ehd1b (EH domain containing 1b)
- eng (endoglin)
- ephb4a (eph receptor B4a)
- ephb4b (eph receptor B4b)
- erbb2 (erb-b2 receptor tyrosine kinase 2)
- fbn3 (fibrillin 3)
- fermt2 (FERM domain containing kindlin 2)
- fgfr1a (fibroblast growth factor receptor 1a)
- flt1 (fms related receptor tyrosine kinase 1)
- fn1a (fibronectin 1a)
- foxc1a (forkhead box C1a)
- frem1b (Fras1 related extracellular matrix 1b)
- gas6 (growth arrest specific 6)
- gata5 (GATA binding protein 5)
- gata6 (GATA binding protein 6)
- gpc4 (glypican 4)
- heg1 (heart development protein with EGF like domains 1)
- hmcn2 (hemicentin 2)
- hspb7 (heat shock protein family B (small) member 7)
- hspg2 (heparan sulfate proteoglycan 2)
- igf2b (insulin like growth factor 2b)
- igf2bp1 (insulin like growth factor 2 mRNA binding protein 1)
- il6st (interleukin 6 cytokine family signal transduce)
- inppl1a (inositol polyphosphate phosphatase like 1a)
- itga5 (integrin subunit alpha 5)
- jam3b (junctional adhesion molecule 3b)
- kdm6ba (lysine demethylase 6Ba)
- kdr (kinase insert domain receptor (a type III receptor tyrosine kinase))
- kdrl (kinase insert domain receptor like)
- krt8 (keratin 8)
- lamb1a (laminin subunit beta 1a)
- ltbp3 (latent transforming growth factor beta binding protein 3)
- macf1a (microtubule actin crosslinking factor 1a)
- mcamb (melanoma cell adhesion molecule b)
- mdka (midkine a)
- mical2a (microtubule associated monooxygenase, calponin and LIM domain containing 2a)
- mmp15b (matrix metallopeptidase 15b)
- myh10 (myosin, heavy chain 10, non-muscle)
- myo18ab (myosin XVIIIA b)
- myo1cb (myosin Ic, paralog b)
- net1 (neuroepithelial cell transforming 1)
- notch1b (notch receptor 1b)
- nppa (natriuretic peptide A)
- pard6gb (par-6 family cell polarity regulator gamma b)
- plod1a (procollagen-lysine, 2-oxoglutarate 5-dioxygenase 1a)
- plxnb2a.1 (plexin b2a, tandem duplicate 1)
- ppp2r3a (protein phosphatase 2, regulatory subunit B'', alpha)
- prdm5 (PR domain containing 5)
- prpf8 (pre-mRNA processing factor 8)
- rab11a (RAB11a, member RAS oncogene family)
- rhoua (ras homolog family member Ua)
- rock2a (rho-associated, coiled-coil containing protein kinase 2a)
- sox18 (SRY-box transcription factor 18)
- sptan1 (spectrin alpha, non-erythrocytic 1)
- tbx20 (T-box transcription factor 20)
- tbx2b (T-box transcription factor 2b)
- tgfb3 (transforming growth factor, beta 3)
- tie1 (tyrosine kinase with immunoglobulin-like and EGF-like domains 1)
- tnnt2a (troponin T type 2a (cardiac))
- tp53bp2a (tumor protein p53 binding protein, 2a)
- tpm4a (tropomyosin 4a)
- trpv4 (transient receptor potential cation channel, subfamily V, member 4)
- vangl2 (VANGL planar cell polarity protein 2)
- vclb (vinculin b)
- wls (Wnt ligand secretion mediator)
- wnt5b (wingless-type MMTV integration site family, member 5b)
- yap1 (Yes1 associated transcriptional regulator)
- ybx1 (Y box binding protein 1)
- zeb1b (zinc finger E-box binding homeobox 1b)
